Organism: Homo sapiens
Source: Enrichr library Rummagene kinases
Set type: gene sets mined from supplementary tables of open-access papers
Resource: https://rummagene.com/

Genes (10):
- ATM (ATM serine/threonine kinase)
- ATRX (ATRX chromatin remodeler)
- BRIP1 (BRCA1 interacting DNA helicase 1)
- CHEK2 (checkpoint kinase 2)
- ERCC2 (ERCC excision repair 2, TFIIH core complex helicase subunit)
- FANCA (FA complementation group A)
- FANCD2 (FA complementation group D2)
- FANCF (FA complementation group F)
- PMS1 (PMS1 homolog 1, mismatch repair system component)
- WRN (WRN RecQ like helicase)

Gene list: PMC7028947-41416 2019 686 MOESM1 ESM.xlsx-S1 6 DDR Mtns - restricted-Unnamed 12 DDR1
Study: PMC7028947
